# WAY-234009

Organism: Homo sapiens
Source: Probes & Drugs

Targets (4):
- ALDH1A1 (aldehyde dehydrogenase 1 family member A1): biochemical pActivity 4.5
- LMNA (lamin A/C): biochemical pActivity 4.7
- MAPT (microtubule associated protein tau): biochemical pActivity 4.5
- RORC (RAR related orphan receptor C): biochemical pActivity 5.42
